# STK24 (serine/threonine kinase 24)

Organism: Homo sapiens
Source: KEA3, prePPI library
Content: binding partners predicted by PrePPI

Interacting proteins (458):
VAV3, RYK, IBTK, OXSR1, NEDD4, HNRNPC, GRB2, NEK11, RAD23B, INSRR, SRPK3, NRBP1, EIF5, FEM1A, PRKACB, SUMO2, AMHR2, CCT4, PRSS3, PTK2B, MATR3, MSN, ARAF, CDK5, MCC,
MARK2, LRRK2, SFN, PRKCZ, PRKD3, CCNB1, RIPK2, CCT5, CDKN2A, DAPK1, PPP1CA, FYN, CNPPD1, PLK2, DAPK3, PAK4, TAF15, YES1, SLC25A5, STK38L, PTK6, YWHAZ, HSP90AB1, SRPK1, TUBB,
BRAF, CAMK1D, GOLGA4, GRK2, MAST4, WDR11, POMK, STRN3, ACVR1C, PIM1, DDX3X, CLK1, CCT3, GRK5, MAP3K2, GAK, CAMK1G, EIF2AK4, AKT1, SPTBN1, WRAP53, LMTK2, CDC14B, NFKB1, MAP3K1,
EP300, PPP2CB, TAOK1, GRK6, BTRC, BTK, CIT, CSNK2A1, DSP, SRC, IKBKB, CUL3, PRKCH, MAST2, TRIB1, PSKH2, CDK1, ABL1, CASP7, ITK, GRK4, GNB1, STK4, PDGFRA, STK35,
TRIM28, CTTNBP2NL, CDK11A, PRKAB1, RIPK3, ASNS, CDK9, MAP3K3, STK36, ELAVL1, MAT2B, PAK2, HNRNPH3, MAPK10, MAP2K4, KALRN, CAB39, CAMK2D, CAMK1, TAOK3, CDK13, SYNCRIP, MAPK14, CCND3, PPP2R2B,
PRKCA, GNB2, YWHAE, PRKAA2, PRP4K, COG5, MAPK1, EZR, LIMK2, CAMK2G, AURKA, EIF2AK2, STK24, CCT6A, PDCD10, ALK, CDK2, CDC42BPG, NOTCH2, CCT2, ATP6V1C2, MAP3K7, MAP2K1, CDK18, CDK14,
STRIP1, CTTNBP2, MAST3, DMPK, NLK, SYK, SRPK2, WNK1, TBCB, ERBB2, MAP4K1, PDGFRB, ULK2, MAPK8IP3, STK39, MAPKAPK2, JAK3, YWHAB, VRK3, PAK1, STRADA, RIPK1, SLMAP, HSP90AA1, JAK2,
IRAK2, FGFR2, HSPA8, HNRNPH1, HDAC1, EIF2AK1, MAPK9, USP39, PIK3R4, NEK1, HNRNPU, PPP2R2C, CSNK1D, FGFR3, CILK1, PSKH1, CSNK2A2, STK11, PAK3, LCK, MAP4K4, MAP4K2, RHOA, MAP3K13, VAV2,
PRKG2, MAP3K10, STK38, ULK1, STRN4, GABPB1, HIPK2, STK32B, PLK4, PRKCD, CDKL2, RET, MAPK8, PRKAA1, PRKAR2A, CDK7, CDK4, SCYL2, ANKFY1, NEK6, MKNK1, TUBA4A, ROCK1, ROR1, SRP9,
MAP3K11, GRK3, IGF1R, VCL, TUBA1B, PPP2CA, NEK8, MAD1L1, CCNT1, MAP3K8, PLS3, MAP3K21, RPS6KC1, CHUK, STRN, DYRK1B, MAP4K5, SUMO1, DYNLL1, HSPA4, RPS6KA4, APP, STK3, CASP8, PKM,
ROCK2, MAP4K3, PLK3, RPS6KA1, PKN3, PROSER2, KSR1, CCNG1, EPHB2, MARK4, STK40, PRKD1, RPS6KA5, MAP2K5, TRAF3IP3, INSR, GSK3A, PDCD6IP, TLK1, FES, CDKL3, RSKR, CSNK1G2, RAF1, PKN1,
CLK2, GIT2, TGFBR1, MASTL, TGFBR2, GNA13, ISOC1, PRCP, FGFR1, MYLK, SCYL1, G3BP2, TFG, LATS1, MELK, DYRK1A, CDC42BPB, PRKCE, STK25, DDX5, PTK2, PPP2R1B, MAPK3, PDIK1L, MAPK6,
PDPK1, CLK4, MAPKAPK3, EPHA1, CSNK1A1, ABTB2, TNK2, SLK, NUAK2, PXK, TRIB3, MAP2K6, PPP2R2A, ALDH7A1, CSK, CDK8, STK16, LIMK1, MAP2K2, PIM3, MAP3K4, PRKD2, MAGIX, MOB4, CCT8,
PRKX, JPH3, FUS, GSK3B, PHKG1, PRKACA, RBBP7, PRKCB, SIK1, HIPK3, HNRNPA3, TCP1, CAMKK2, LATS2, PDIA4, NEK3, WNK3, CDK17, JAK1, RCAN3, SIKE1, AKT2, DDR2, GNA11, CASP3,
PRKAR2B, TTBK2, PHKG2, TNIK, RIOK3, YWHAQ, TAOK2, RPS6KA3, CSNK1E, CAMK2A, ACVR2B, PRKAR1B, MAP3K5, AURKC, RIOK1, CDC5L, PPP1CB, LYN, NEK9, CCT7, MAPKAPK5, ZBTB24, LRPPRC, HNRNPF, VAV1,
CHEK1, PRKCI, CSNK2A3, AAK1, TRMT6, CSNK1G1, CDC42BPA, CDK16, STK32C, MAST1, MAP3K20, HNRNPA1L2, IRAK1, MERTK, YWHAG, MAP3K14, PPP2R2D, GNAI2, CEP135, MAPK13, FGFR1OP2, FBXW11, MARK3, CDK5R2, MINK1,
ILK, EWSR1, RPL12, CCND1, ABL2, PPP1R12A, BARD1, CAMKK1, PLK1, FABP5, ATM, GRK1, TSSK3, CDK5R1, MKNK2, CCNY, BCOR, ANKRD27, PKN2, PAK6, MAPK7, PRKCQ, TEX14, DAPK2, SCPEP1,
MAP2K7, BMX, PGCKA1, PDPK2P, PPP2R1A, ABI1, XPO1, CAMKV, EHMT1, CAB39L, AKT3, TLK2, CEP19, APOD, AURKB, SIK3, HNRNPA1, SNRK, TUBA1A, STK17B, HNRNPH2, MAP2K3, NEK2, STK26, RPS6KB2,
EPHA2, CSNK1G3, NFKBIZ, EGFR, WEE1, CAPN1, STRIP2, RPS6KB1
